# Locally Advanced Malignant Neoplasm

Organism: Homo sapiens
Source: Harmonizome dataset DisGeNET Gene-Disease Associations
Set type: disease
Association: gene-disease associations curated from genetic association studies
Measurement: genetic association by data aggregation from genome-wide association and other genetic association studies

Genes (11):
- CTNNB1 (catenin beta 1)
- DAP (death associated protein)
- DPYD (dihydropyrimidine dehydrogenase)
- EIF3A (eukaryotic translation initiation factor 3 subunit A)
- ERCC1 (ERCC excision repair 1, endonuclease non-catalytic subunit)
- GOLM1 (golgi membrane protein 1)
- KLK3 (kallikrein related peptidase 3)
- MYCBP2 (MYC binding protein 2)
- SMUG1 (single-strand-selective monofunctional uracil-DNA glycosylase 1)
- SRD5A1 (steroid 5 alpha-reductase 1)
- TYMS (thymidylate synthetase)

Link: https://www.disgenet.org/browser/0/1/0/C0677984
